# ATPase inhibitor activity

Organism: Canis lupus familiaris
Source: Gene Ontology annotations
Aspect: molecular function
Evidence codes: IBA biological aspect of ancestor; IDA direct assay; IEA electronic annotation

Binds to and stops, prevents or reduces an ATP hydrolysis activity.

Genes annotated directly (6):
- TSC1 (TSC complex subunit 1): enables, IEA
- HDAC6 (histone deacetylase 6): enables, IEA
- FNIP1 (folliculin interacting protein 1): enables, IBA; IEA
- FNIP2 (folliculin interacting protein 2): enables, IBA; IEA
- PLN (phospholamban): enables, IDA PMID:8349590; IEA; IBA
- ATP5IF1 (ATP synthase inhibitory factor subunit 1): enables, IEA; IBA

Identifier: GO:0042030
Synonyms: adenosinetriphosphatase inhibitor
Parent terms: is a molecular function inhibitor activity
